Disease: abetalipoproteinemia
Species: Homo sapiens
Database: GenCC gene-disease validity submissions
Identifier: MONDO:0008692

Genes (1):
- MTTP (microsomal triglyceride transfer protein): definitive (autosomal recessive, Ambry Genetics); strong (autosomal recessive, Labcorp Genetics (formerly Invitae)) PMID:8533758 PMID:9671739; supportive (autosomal recessive, Orphanet) PMID:22378282 PMID:23556456; definitive (autosomal recessive, G2P); 2 more
